# autosomal recessive nonsyndromic deafness 63

Organism: Xenopus tropicalis
Source: Alliance of Genome Resources disease annotations
Evidence codes: IEA electronic annotation

An autosomal recessive nonsyndromic deafness that is characterized by prelingual onset with severe to profound, stable hearing loss and has material basis in mutation in the LRTOMT gene on chromosome 11q13.

Associated genes (1):
- tomt (transmembrane O-methyltransferase homolog): implicated via orthology, IEA based on LRTOMT (Hsa), Tomt (Mmu)

Identifier: DOID:0110515
Synonyms: autosomal recessive deafness 63; AUTOSOMAL RECESSIVE NONSYNDROMIC HEARING LOSS 63; DFNB63; LRTOMT-RELATED CONDITION; LRTOMT-RELATED DISORDERS
Parent terms: is a autosomal recessive nonsyndromic deafness
